Organism: Mus musculus
Source: MSigDB 2026.2.Mm, GO molecular function

Members (23):
- Atxn3 (ataxin 3)
- Hdac1 (histone deacetylase 1)
- Hdac10 (histone deacetylase 10)
- Hdac11 (histone deacetylase 11)
- Hdac2 (histone deacetylase 2)
- Hdac3 (histone deacetylase 3)
- Hdac4 (histone deacetylase 4)
- Hdac5 (histone deacetylase 5)
- Hdac6 (histone deacetylase 6)
- Hdac7 (histone deacetylase 7)
- Hdac8 (histone deacetylase 8)
- Hdac9 (histone deacetylase 9)
- Mier1 (MEIR1 treanscription regulator)
- Mier2 (MIER family member 2)
- Mta2 (metastasis-associated gene family, member 2)
- Sirt1 (sirtuin 1)
- Sirt2 (sirtuin 2)
- Sirt3 (sirtuin 3)
- Sirt4 (sirtuin 4)
- Sirt5 (sirtuin 5)
- Sirt6 (sirtuin 6)
- Sirt7 (sirtuin 7)
- Suds3 (suppressor of defective silencing 3 homolog (S. cerevisiae))

Gene list: GOMF_PROTEIN_LYSINE_DEACETYLASE_ACTIVITY
protein lysine deacetylase activity
Exact source: GO:0033558
